GO term: histone H3K23 acetyltransferase activity
Species: Homo sapiens
Database: Gene Ontology annotations
Description: Catalysis of the reaction: acetyl-CoA + histone H3 L-lysine (position 23) = CoA + histone H3 N6-acetyl-L-lysine (position 23).
Identifier: GO:0043994
Synonyms: histone acetylase activity (H3-K23 specific); histone acetyltransferase activity (H3-K23 specific); histone H3-K23 acetyltransferase activity; histone lysine N-acetyltransferase activity (H3-K23 specific)
Parent terms: is a histone H3 acetyltransferase activity
Aspect: molecular function
Evidence codes: IDA direct assay

Genes annotated directly (1):
- KAT7 (lysine acetyltransferase 7): enables, IDA PMID:24065767
